brachyolmia
Drosophila melanogaster, Alliance of Genome Resources disease annotations

An osteochondrodysplasia characterized by generalized platyspondyly without significant long bone abnormalities and short stature.

Identifier: DOID:0050690
Synonyms: brachyrachia
Parent terms: is a osteochondrodysplasia
Evidence codes: IEA electronic annotation

Associated genes (2):
- iav (inactive): implicated via orthology, IEA based on TRPV4 (Hsa)
- nan (nanchung): implicated via orthology, IEA based on TRPV4 (Hsa)
